Set: Open wound of finger(s)
Species: Homo sapiens
Database: Enrichr library PheWeb 2019
Set type: genes mapped to variants associated with a trait
Resource: http://pheweb.sph.umich.edu/

Genes (24):
- CNTN3 (contactin 3)
- RRM2 (ribonucleotide reductase regulatory subunit M2)
- RAP2B (RAP2B, member of RAS oncogene family)
- CNOT1 (CCR4-NOT transcription complex subunit 1)
- SPTLC3 (serine palmitoyltransferase long chain base subunit 3)
- NBR1 (NBR1 autophagy cargo receptor)
- RBM11 (RNA binding motif protein 11)
- ADCYAP1 (adenylate cyclase activating polypeptide 1)
- CTRB1 (chymotrypsinogen B1)
- ARPP21 (cAMP regulated phosphoprotein 21)
- SPATA16 (spermatogenesis associated 16)
- IRF8 (interferon regulatory factor 8)
- MYT1L (myelin transcription factor 1 like)
- PSD2 (pleckstrin and Sec7 domain containing 2)
- CYLC2 (cylicin 2)
- BCAR1 (BCAR1 scaffold protein, Cas family member)
- KRTAP5-10 (keratin associated protein 5-10)
- MAPKBP1 (mitogen-activated protein kinase binding protein 1)
- TRIM36 (tripartite motif containing 36)
- PXDC1 (PX domain containing 1)
- NRG2 (neuregulin 2)
- PLGRKT (plasminogen receptor with a C-terminal lysine)
- EPHA6 (EPH receptor A6)
- FKSG62
